# yc-1 TTD 00011881

Organism: Homo sapiens
Source: Enrichr library DSigDB
Set type: genes related to a drug: targets, kinase assay hits, perturbation signatures and literature links
Resource: http://tanlab.ucdenver.edu/DSigDB/DSigDBv1.0/

Genes (18):
CBX1, RGS4, BAZ2B, HSD17B10, GFER, EHMT2, CYP2C9, CYP1A2, SMAD3, NFKB1, TDP1, GUCY1B1, CYP3A4, GUCY1A1, SELE, MPHOSPH8, GMNN, HIF1A
